# Bupivacaine Action Pathway

Organism: Homo sapiens
Source: SMPDB, Enrichment Map gene sets

Genes (30):
ADRA1A, ATP1A1, ATP1A2, ATP1A3, ATP1A4, ATP1B1, ATP1B2, ATP1B3, ATP1B4, CACNA1A, CACNA2D2, CACNB1, CHRNA4, CHRNB2, DRD1, FXYD2, GRIN1, GRIN2A, GRIN3A, HTR1A, KCND2, KCNIP2, OPRM1, PCSK2, POMC,
SCN10A, SCN1B, SLC6A2, SLC6A3, SLC6A4

Identifier: SMP0000393
